# Ntf5

Organism: Mus musculus
Source: miEAA, miRTarBase mature

microRNAs (7):
mmu-miR-1195, mmu-miR-3082-5p, mmu-miR-3089-5p, mmu-miR-539-5p, mmu-miR-665-3p, mmu-miR-759, mmu-miR-804
